Organism: Mus musculus
Source: miEAA, GO Annotations indirect mature

microRNAs (22):
- mmu-miR-466m-5p
- mmu-miR-466d-5p
- mmu-miR-741-3p
- mmu-miR-1198-5p
- mmu-miR-669m-5p
- mmu-miR-466j
- mmu-miR-466h-5p
- mmu-miR-1892
- mmu-miR-362-5p
- mmu-miR-9-5p
- mmu-miR-466l-5p
- mmu-miR-466e-5p
- mmu-miR-466a-5p
- mmu-miR-466i-5p
- mmu-miR-1187
- mmu-miR-511-3p
- mmu-miR-466p-5p
- mmu-miR-5120
- mmu-miR-466n-5p
- mmu-miR-148a-3p
- mmu-miR-703
- mmu-miR-466k

microRNA set: positive regulation of dopamine biosynthetic process (GO:1903181)
